# PD145341

Organism: Homo sapiens
Source: Probes & Drugs

Targets (5):
- ALDH1A1 (aldehyde dehydrogenase 1 family member A1): biochemical pActivity 4.5
- CYP3A4 (cytochrome P450 family 3 subfamily A member 4): biochemical pActivity 4.8
- HSD17B10 (hydroxysteroid 17-beta dehydrogenase 10): biochemical pActivity 4.5
- TP53 (tumor protein p53): biochemical pActivity 4.8
- TSHR (thyroid stimulating hormone receptor): biochemical pActivity 4.6
